Curated Gene Ontology annotations of one organism
Evidence codes: EXP inferred from experiment

adenosyl-fluoride synthase activity (molecular function, GO:0033846)
- flA2 (Fluorinase): enables, EXP PMID:24795808; enables, EXP PMID:24449539

Organism: Nocardia brasiliensis ATCC 700358
